PMC3186862__F1
Homo sapiens, Harmonizome dataset PFOCR Pathway Figure Associations 2024

BAD pathway in genes associated with induced cisplatin-resistance (Pathway Figure Optical Character Recognition, )

Study: PMC3186862
Link: https://pfocr.wikipathways.org/figures/PMC3186862__F1.html
Set type: pathway
Association: protein-pathway associations extracted from figures in published literature
Measurement: association by literature curation

Genes (10):
CAT, HRAS, IGF1, CDK1, IRS1, PDPK1, MAPK13, GRB2, EGFR, BAD
